Organism: Mus musculus
Source: Gene Ontology annotations
Aspect: biological process
Evidence codes: IEA electronic annotation; ISO sequence orthology

Genes annotated directly (1):
- Ass1 (argininosuccinate synthetase 1): involved in, IEA; ISO

GO term: L-citrulline catabolic process
The chemical reactions and pathways resulting in the breakdown of L-citrulline.
Identifier: GO:0019241
Synonyms: citrulline breakdown; citrulline catabolism; citrulline degradation
Parent terms: is a amino acid catabolic process; is a non-proteinogenic amino acid catabolic process
